intracellular iron ion homeostasis
Saccharomyces cerevisiae S288C, Gene Ontology annotations

A homeostatic process involved in the maintenance of a steady state level of iron ions within a cell.

Identifier: GO:0006879
Synonyms: cellular iron ion homeostasis
Parent terms: is a intracellular monoatomic cation homeostasis; is a inorganic ion homeostasis
Child terms with annotated genes: cellular response to iron ion starvation (6); iron import into cell (12)
Aspect: biological process
Evidence codes: IBA biological aspect of ancestor; IDA direct assay; IEA electronic annotation; IGI genetic interaction; IMP mutant phenotype; IPI physical interaction; NAS non-traceable author statement

Genes annotated directly (41):
- AFT2 (Aft2p): involved in, IGI with AFT1 PMID:16024809
- ARH1 (NADPH-adrenodoxin reductase): involved in, IMP PMID:11035018
- ARN2 (siderophore transporter): involved in, IMP PMID:10816729; IBA
- ATX1 (copper metallochaperone ATX1): involved in, IMP PMID:9083054
- BOL1 (Bol1p): involved in, NAS PMID:27532773
- BOL2 (Bol2p): involved in, NAS PMID:19715344; IEA; IBA
- BOL3 (Bol3p): involved in, NAS PMID:27532773
- CCC1 (Ccc1p): involved in, IMP PMID:10713071; IMP (part of detoxification of iron ion) PMID:34203091; IBA
- CCC2 (Cu(2+)-transporting P-type ATPase CCC2): involved in, IMP PMID:7708696
- CTH1 (putative mRNA-binding protein CTH1): involved in, IGI with TIS11 PMID:15652485; IEA
- ERG29 (Erg29p): involved in, IMP PMID:9180083
- ERV1 (flavin-linked sulfhydryl oxidase): involved in, IDA PMID:11493598
- FET3 (ferroxidase FET3): involved in, IDA PMID:14623105; IEA
- FET5 (ferroxidase FET5): involved in, IDA PMID:10608875; IEA
- FRE3 (ferric-chelate reductase): involved in, IMP PMID:10341420; IMP PMID:9726978; IBA
- FTH1 (Fth1p): involved in, IDA PMID:10608875
- GEF1 (Gef1p): involved in, IMP PMID:9520490
- GGC1 (Ggc1p): involved in, IMP PMID:14629196
- GRX3 (monothiol glutaredoxin GRX3): involved in, IGI with AFT1 PMID:17074835; IPI with AFT1 PMID:17074835; NAS PMID:19715344; IBA; 1 more
- GRX4 (monothiol glutaredoxin GRX4): involved in, IGI with AFT1 PMID:17074835; IPI with AFT1 PMID:17074835; NAS PMID:19715344; IBA; 1 more
- GRX5 (monothiol glutaredoxin GRX5): involved in, NAS PMID:24032439; NAS PMID:27532773
- GRX6 (glutathione-disulfide reductase GRX6): involved in, NAS PMID:27710937
- GRX7 (glutathione-disulfide reductase GRX7): involved in, NAS PMID:32910989
- HMX1 (Hmx1p): involved in, IMP PMID:12840010
- ISU1 (iron-binding protein ISU1): involved in, IMP PMID:10468587; IBA; IEA
- ISU2 (putative iron-binding protein ISU2): involved in, IMP PMID:10468587; IBA; IEA
- JAC1 (J-type chaperone JAC1): involved in, IMP PMID:11278728
- LSO1 (Lso1p): involved in, IMP PMID:26450372
- LSO2 (Lso2p): involved in, IMP PMID:26450372
- MMT1 (Mmt1p): involved in, IGI with MMT2 PMID:9353309; IMP PMID:9353309; IEA
- MMT2 (Mmt2p): involved in, IGI with MMT1 PMID:9353309; IMP PMID:9353309; IEA
- MTM1 (Mtm1p): involved in, IMP PMID:16601688
- NFS1 (cysteine desulfurase): involved in, IMP PMID:10551871
- OCT1 (metalloendopeptidase): involved in, IGI with YFH1 PMID:10332043; IMP PMID:10332043
- SIT1 (siderophore transporter): involved in, IDA PMID:9884238; IMP PMID:9884238; IBA
- SMF3 (putative divalent metal ion transporter SMF3): involved in, IMP PMID:11027260; IBA
- SSQ1 (Hsp70 family ATPase SSQ1): involved in, IMP PMID:9660806
- TIS11 (Tis11p): involved in, IMP PMID:15652485; IEA
- UTR1 (NADH/NAD(+) kinase): involved in, IMP PMID:8662826
- VMA3 (H(+)-transporting V0 sector ATPase subunit c): involved in, IMP PMID:9434348
- YFH1 (ferroxidase): involved in, IGI with OCT1 PMID:11734220; IMP PMID:11734220; IDA PMID:9180083; IGI with ERG29 PMID:9180083; 2 more

Genes annotated directly: involved in, IBA (15):
FRE2, CUP2, FRE5, ARN1, SMF2, SMF1, GEX2, GEX1, HAA1, FRE6, FRE4, MAC1, FRE1, ATM1, ENB1

Complexes and other annotated entities (10):
- BOL1-GRX5 iron-sulfur cluster assembly complex: involved in, NAS PMID:27532773
- BOL2-GRX3 iron-sulfur cluster assembly complex: involved in, NAS PMID:19715344
- BOL2-GRX4 iron-sulfur cluster assembly complex: involved in, NAS PMID:19715344
- BOL3-GRX5 iron-sulfur cluster assembly complex: involved in, NAS PMID:27532773
- FET5-FTH1 high affinity iron exporter complex: involved in, IDA PMID:10608875
- GRX3 iron-sulfur cluster assembly homodimer complex: involved in, NAS PMID:19715344
- GRX4 iron-sulfur cluster assembly homodimer complex: involved in, NAS PMID:19715344
- GRX5 iron-sulfur cluster assembly homodimer complex: involved in, NAS PMID:24032439
- GRX6 iron-sulfur cluster assembly homodimer complex: involved in, NAS PMID:27710937
- GRX7 iron-sulfur cluster assembly homodimer complex: involved in, NAS PMID:32910989

Further genes annotated to more specific terms (6):
AFT1 AIM14 FRE7 FRE8 GMC1 MGA2
